# leak channel activity

Organism: Rattus norvegicus
Source: Gene Ontology annotations
Aspect: molecular function
Evidence codes: IEA electronic annotation; ISO sequence orthology; ISS sequence or structural similarity

Enables the transport of a solute across a membrane via a narrow pore channel that is open even in an unstimulated or 'resting' state.

Genes annotated directly (4):
- Slc7a11 (solute carrier family 7 member 11): enables, ISO
- Panx1 (Pannexin 1): enables, ISS; IEA; ISO
- Nalcn (sodium leak channel, non-selective): enables, ISS; ISO
- Rhag (Rh-associated glycoprotein): enables, ISS; ISO

Further genes annotated to more specific terms (14):
- Kcnk1 (potassium two pore domain channel subfamily K member 1)
- Kcnk10 (potassium two pore domain channel subfamily K member 10)
- Kcnk12 (potassium two pore domain channel subfamily K member 12)
- Kcnk13 (potassium two pore domain channel subfamily K member 13)
- Kcnk15 (potassium two pore domain channel subfamily K member 15)
- Kcnk16 (potassium two pore domain channel subfamily K member 16)
- Kcnk18 (potassium two pore domain channel subfamily K member 18)
- Kcnk2 (potassium two pore domain channel subfamily K member 2)
- Kcnk3 (potassium two pore domain channel subfamily K member 3)
- Kcnk4 (potassium two pore domain channel subfamily K member 4)
- Kcnk6 (potassium two pore domain channel subfamily K member 6)
- Kcnk7 (potassium two pore domain channel subfamily K member 7)
- Kcnk9 (potassium two pore domain channel subfamily K member 9)
- Tmem175 (transmembrane protein 175)

Identifier: GO:0022840
Parent terms: is a narrow pore channel activity
Child terms with annotated genes: potassium ion leak channel activity (14)
